Transcription factor: ZNF257 (zinc finger protein 257)
Species: Homo sapiens
Database: ChEA3 tissue library, breast
Content: genes co-expressed with the factor in samples of this tissue

Co-expressed genes (300):
LDHBP1, CCDC157, TNFSF14, ZNF234, RP11-548K12.2, TMEM191C, LAX1, C10orf53, AC145141.1, SSX2B, RP11-548K12.1, RP1, RP1-130L23.1, ZNF726, AL645728.1, THAP9, TPTE2P2, FUT6, CTD-2547L16.3, RP11-209M4.1, MCF2L2, ZNF90P3, PPEF1, KCNA6, IZUMO1,
RPL7AP2, DPF2, FRRS1L, RP11-76H14.2, NOS1, AC016712.1, IGLON5, AP000889.1, OR2Z1, EIF5A2P1, TMEM88, TERB2, CTB-179I1.1, RP11-423E7.1, RP11-113D6.10, HNRNPA1P24, RP5-884M20.4, CIBAR1P2, LRMDA, TMEM130, CTD-2182N23.1, PRELID3BP7, DROSHA, AD000671.6, RP11-430A19.2,
RP11-54I5.1, GVQW1, PYHIN1, IGKV1D-43, GIPR, PPIAP30, AC110926.4, TAC4, FLJ42102, RP11-390P2.2, SLC25A34, RAB5CP2, CFAP97D1, OR5P1P, ELAC1, U2AF1L4, ASB18, SLC36A3, MORN3, RAB40B, FAM27E2, ACY3, ZNF626, RP11-52B19.10, ZRANB1,
KCNK10, RP4-612C19.2, RP11-693N9.2, CTC-487M23.8, SLC71A3P, AC010886.2, ENPP7P5, RP11-503N18.5, ZNF738, SGSM1, DHODH, RAD9B, INTS4P2, PNLIPRP1, RP11-478C6.6, TMEM52B, TCF23, RP11-464D20.2, USP29, MYCBPAP, DACT3, RP11-111M22.2, ANKLE1, SLC16A12, LPO,
ZNF556, SLC24A4, OR5BT1P, ZNF283, ARL6IP1P2, KCNJ10, TIAM2, ATG101, ZNF442, ZNF321P, RP11-291L19.1, PSPN, GOLGA2P11, MAS1, SEC14L6, AP006285.1, AP006285.2, ST18, PCGF1, SPTA1, RP11-444E17.6, RP11-212P7.1, USE1, OTUD6A, SSX3,
HYKK, AICDA, OLA1P3, SPATA2P1, C2orf81, GYS1, SMIM31, EIF4BP3, ZNF492, PAPOLG, ZNF850, KCNA7, KIAA2012, GEMIN6, TYW5, GALR1, OLA1P2, RP11-310N16.1, ZNF765, KSR2, AP4S1, PPP5D1P, DGKB, FOXL2NB, PMCHL1,
TUBB8P9, PPP1R1C, PMCHL2, OR7D2, ZNF716, CDH7, IDO2, DRAXIN, DAP3P1, PRDM11, CDHR4, CIMIP5, LRRC36, RP11-809N15.3, ZNF674, TMEM236, CDH8, ONECUT3, SIGLEC10, MTCO1P25, C3orf49, GS1-383H3.6, RPS15AP17, ZNF225, CRPPA,
RP11-820K3.3, NPAP1, KCNG4, ZNF669, ZNF583, METTL6, UQCRHL, TNFRSF4, ZNF714, NMNAT1, CA5A, CNTD1, ATP6V0D2, LRRC19, ZNF20, LGI1, CEACAM19, ELOA3BP, RP11-1016B18.1, ZNF566, ZNF724, RP11-183G22.1, EIF3EP2, HOATZ, SLC26A8,
MTFMT, DNAL1, ASB11, AGBL1, SCN3B, NLRP11, ZNF619, NPFFR1, ZNF665, CACNG8, AC111200.2, ATP1A4, C5AR2, C20orf144, OR51E2, SLC13A1, WDR31, MEIOC, RP11-252A24.2, RP11-483G21.3, TRMT44, ZNF766, TULP2, DTWD2, CTD-2245F17.3,
SLC4A5, SNX29P2, SMIM10L2B, CHST6, TCEANC2, GDF5-AS1, SMIM8, ZNF396, CDH12, LRTOMT, CCL16, SHISAL2A, ESYT3, MRLN, RP11-722G7.1, ARSK, CCDC38, ODAPH, ZBTB8A, ZYG11A, CTD-2311M21.2, CTC-281F24.3, ZNF684, TMEM116, ABRAXAS1,
NLRP12, HNRNPA1P64, LA16C-431H6.6, PKD2L2, IARS2P1, AC087163.2, RP1-296G17.3, DNM1P46, SCB-64M4.1, ADAM22, FAM153B, RPL21P135, RPL23AP35, RP11-813P10.2, HMGB1P8, ZNF430, RP11-730A19.5, ZNF329, PDCD6IPP2, DNAJC5B, LRRC74B, ZNF554, OAZ3, SLC9A7P1, NANOG,
KLF17, RP11-646I6.3, ZKSCAN7, ADAM3A, CFAP221, RP11-401E9.3, SLC47A1, DLEU1, ZC3H12D, ART4, CRX, RIPPLY3, ZIM3, RP13-130D24.1, TUBAP1, ATP1B2, AL049794.1, SSBP2, FFAR4, ZNF761, APOC1P1, NR5A2, CHRNA7, PRND, PTMAP4
